Organism: Homo sapiens
Source: Harmonizome dataset DISEASES Curated Gene-Disease Association Evidence Scores
Set type: disease
Association: gene-disease associations by integrating evidence from manual literature curation
Measurement: association by literature curation

Genes (69):
ABCC8 ADIPOQ ADRB3 AGPAT2 AKT2 ALMS1 BLK BSCL2 CAPN10 CAVIN1 CCR5 CD38 CDKAL1 CEL CISD2 CLPS CTLA4 DYRK1B EIF2AK3 ENPP1 FOXP3 GCGR GCK GSK3A GSK3B
GYS1 HLA-DQA1 HLA-DQB1 HLA-DRB1 HNF1A HNF1B HNF4A IER3IP1 IFIH1 IL2RA IL6 INPPL1 INS INSR IRS1 ITPR3 KCNJ11 KCNQ1 KLF11 LEP MAPK8IP1 MCF2L2 NEUROD1 OAS1 PAX4
PDX1 PPARG PPP1R3A PTF1A PTPN22 RETN RFX6 SH2B3 SLC16A11 SLC16A13 SLC19A2 SLC2A4 SLC30A8 SUMO4 TCF7L2 UCP1 UCP3 WFS1 ZFP57

Gene set: diabetes mellitus
A metabolic disorder characterized by abnormally high blood sugar levels due to diminished production of insulin or insulin resistance/desensitization.. A heterogeneous group of disorders characterized by HYPERGLYCEMIA and GLUCOSE INTOLERANCE. (Experimental Factor Ontology, EFO_0000400)
